# Fc-gamma receptor III complex

Organism: Homo sapiens
Source: Gene Ontology annotations
Aspect: cellular component
Evidence codes: IBA biological aspect of ancestor; IDA direct assay

A protein complex composed of an Fc-gamma RIII alpha chain and an Fc-epsilon RI gamma chain dimer with or without an Fc-epsilon RI beta chain and additional signaling components. The complex functions primarily as an activating receptor for IgG.

Genes annotated directly (3):
- CD247 (CD247 molecule): part of, IDA PMID:1825220; IDA PMID:28652325
- FCER1G (Fc epsilon receptor Ig): part of, IDA PMID:28652325; IBA
- FCGR3A (Fc gamma receptor IIIa): part of, IDA PMID:1825220; IDA PMID:28652325

Identifier: GO:0033001
Synonyms: FcgRIII complex
Parent terms: is a Fc receptor complex
